Organism: Caenorhabditis elegans
Source: Gene Ontology annotations
Aspect: biological process
Evidence codes: IBA biological aspect of ancestor; IEA electronic annotation; IMP mutant phenotype

Genes annotated directly (3):
- rbm-17 (Splicing factor 45): involved in, IBA; IEA
- sfa-1 (Branchpoint-bridging protein): involved in, IMP PMID:22033331
- sup-12 (RRM domain-containing protein): involved in, IMP PMID:15545320; IBA

Genes annotated directly: involved in, IBA (8):
swp-1, Y54G2A.13, hrpu-1, tofu-2, ddx-17, F28C1.1, rnp-6, pqbp-1.1

Further genes annotated to more specific terms (2):
fox-1, xol-1

GO term: alternative mRNA splicing, via spliceosome
The process of generating multiple mRNA molecules from a given set of exons by differential use of exons from the primary transcript(s) to form multiple mature mRNAs that vary in their exon composition.
Identifier: GO:0000380
Synonyms: alternative nuclear mRNA splicing, via spliceosome
Parent terms: is a mRNA splicing, via spliceosome
Child terms with annotated genes: mRNA alternative trans-splicing (2)
